Organism: Homo sapiens
Source: KEA3, The Kinase Library library
Content: substrates predicted from peptide-array kinase motifs

Predicted substrates (679):
AAK1, ABCF1, ABI1, ABI2, ABLIM3, ACACA, ACBD3, ACSL4, ACSS2, ACVR2A, ADRB1, AEBP2, AFAP1, AFDN, AFF2, AGGF1, AJUBA, AKT1S1, ALMS1, AMOT, AMPH, ANK1, ANK2, ANKLE2, ANKRD11,
ANKRD13D, ANKRD34A, APC, ARFGAP3, ARHGAP17, ARHGAP22, ARHGAP35, ARHGAP39, ARHGAP4, ARHGAP9, ARHGEF1, ARHGEF11, ARHGEF17, ARHGEF26, ARHGEF40, ARHGEF5, ARID1A, ARRDC1, ATAD2, ATF2, ATF7IP, ATG2A, ATN1, ATP2B1, ATXN2,
ATXN2L, BAG3, BAG4, BAHCC1, BAHD1, BAP1, BBC3, BCL11A, BCL11B, BCL2L11, BCL2L12, BCL7C, BCL9, BCL9L, BEND5, BIN2, BLTP3B, BRAF, BRF2, BRSK1, BRSK2, BSN, BTBD1, BTBD10, C2CD3,
CABYR, CADPS, CAMSAP3, CAP2, CAPN3, CARMIL2, CARS1, CASKIN1, CBARP, CBLB, CC2D1A, CCDC61, CCDC74A, CCDC74B, CCDC86, CCDC97, CCNY, CCSAP, CDC42BPB, CDC42EP1, CDC6, CDHR5, CDK12, CDK13, CDT1,
CENPA, CENPV, CEP120, CEP170B, CEP192, CEP43, CEP68, CEP85, CEP89, CHAF1A, CHAMP1, CHD4, CHD7, CIC, CIRSR, CLIP3, CNKSR1, CNOT12, CNTLN, COBL, COIL, COL12A1, COL14A1, COL1A1, COL4A2,
COL4A3, COL9A2, CPNE8, CRACD, CREBZF, CROCC, CRTC2, CSDC2, CSRNP2, CTTN, DACT3, DAG1, DCAF10, DCAF12, DCAF5, DCHS1, DDX49, DEAF1, DENND2A, DENND4B, DGKQ, DGKZ, DIDO1, DLX6, DMTN,
DNAJC30, DNM3, DOCK5, DOK2, DOT1L, DRD4, DTL, DTX1, DTX2, DTX3L, DUSP8, DYNC1LI2, E2F1, EFHC2, EFR3A, EFS, EHBP1, EIF4B, ELK4, EMILIN1, EMSY, ENDOV, ENOX1, ENOX2, EP300,
EP400, EPAS1, EPC1, EPS8, EPS8L3, ESPNL, ESYT3, EXOC7, EXPH5, FAM110A, FAM110D, FAM178B, FAM53C, FANCE, FANCG, FARP2, FBRS, FBXO42, FBXO46, FCHO1, FCHO2, FCHSD2, FHDC1, FHIP1B, FHOD1,
FMN2, FMNL1, FNBP1, FNDC3A, FOSL2, FOXC1, FOXE1, FOXK1, FOXL2, FTSJ1, GAS2L1, GATA4, GATA6, GFI1, GIGYF1, GIGYF2, GJA1, GLCCI1, GLI2, GLIS2, GON4L, GORASP1, GPHN, GPSM3, GRB10,
GRIP2, GTF2I, GUCY1A2, H1-4, HCN2, HDAC4, HDAC6, HELZ, HEXIM2, HIC1, HIF1A, HJURP, HMGA1, HNRNPU, HSF1, HSPA12B, HTRA2, HTT, HUWE1, IL17RC, IL4R, ILDR1, INO80B, INO80C, INO80E,
INPP5E, INPP5J, INPPL1, IQCE, IRAK1, IRS2, ISL2, ITPKA, ITPKB, JPH1, KALRN, KANK1, KANK2, KANSL1, KANSL3, KCNB1, KCTD2, KDM2A, KDM2B, KDM4D, KDM5A, KDM6B, KHNYN, KIAA0753, KIAA1671,
KIF19, KIF1C, KIF21A, KIF21B, KIF24, KIF26A, KIF26B, KIFC3, KLF3, KLHDC4, KLRG2, KMT2B, KMT2C, KRABD3, KSR1, KSR2, LARP4, LARP4B, LAT, LHX2, LIMCH1, LIMK1, LIN37, LMOD2, LRFN4,
LRP2, LRP5, LRP6, LSM11, LSP1, LSR, LYL1, MAGI3, MAP1A, MAP1B, MAP1S, MAP2, MAP2K1, MAP2K4, MAP3K11, MAP3K12, MAP3K2, MAP3K21, MAP3K3, MAP7D1, MAP7D2, MAPT, MARK3, MARK4, MAST2,
MAST3, MAST4, MBOAT7, MCM9, MCRIP1, MCRS1, MED13, MED9, METTL14, MEX3A, MEX3B, MGA, MICAL3, MICALL2, MIDN, MLANA, MLLT6, MMACHC, MORC2, MPG, MPLKIP, MPRIP, MRTFA, MRTFB, MSL1,
MTCL1, MTCL2, MTSS1, MTSS2, MTX1, MUC12, MYC, MYCL, MYCN, MYO16, MYO18B, MYO9A, MYOZ2, MYRF, N4BP3, NAB2, NACA, NAPRT, NBEAL2, NCF1, NCOR2, NFATC1, NFATC3, NFATC4, NFIC,
NFIX, NHSL1, NHSL3, NKD2, NKX2-4, NLGN2, NOCT, NOP9, NOTCH3, NOTO, NOXA1, NPDC1, NPHP4, NR4A2, NSA2, NUP155, NUP188, NUP210, NUP35, PACSIN3, PALLD, PARD3, PARD3B, PARG, PARVA,
PARVB, PCDH1, PCGF6, PCLO, PCNX3, PDE3B, PDLIM2, PDZD2, PEAK1, PEG10, PER1, PERM1, PGR, PHF12, PHF2, PHF20L1, PHF3, PHLDB1, PHLPP1, PI4K2A, PIK3R2, PIP4P1, PKMYT1, PKP3, PLEKHA4,
PLEKHA6, PLEKHG2, PLEKHG3, PLEKHG5, PLEKHO1, PML, POLH, POLR2A, POM121, POM121C, PPARG, PPFIA1, PPFIA4, PPM1J, PPP1R13B, PPP1R13L, PPP1R18, PPP1R26, PPP1R37, PPP1R3D, PPP1R3F, PPP2R3A, PPP4R3A, PRAM1, PRDM2,
PRKAG2, PROB1, PROSER3, PRR11, PRR12, PRR14, PRR15, PRR36, PRRC2A, PRRC2B, PTGR2, PTOV1, PTPN23, RAB11FIP1, RAB40C, RABEPK, RABGAP1, RABGAP1L, RAD9A, RAP1GAP2, RAPGEF2, RAPH1, RARA, RASIP1, RASL11A,
RAVER1, RBL1, RBL2, RBM17, RCAN1, RCAN3, RELL1, REPIN1, REPS1, REPS2, RERE, RGL2, RGL3, RGS14, RING1, RITA1, RLF, RNF167, RNF216, ROBO1, RPP25, RPS6KA4, RPUSD1, RSL1D1, SAC3D1,
SACK1A, SAMD1, SART1, SASH1, SASH3, SCAF11, SCAP, SCARF2, SCEL, SCRIB, SCX, SELENON, SEMA3F, SEMA4C, SEMA6B, SENP6, SETD5, SGIP1, SGK1, SH2D3C, SH3BP1, SH3PXD2B, SHANK3, SHB, SHKBP1,
SHROOM2, SIK1, SIK3, SIN3A, SIPA1L1, SIRT6, SKI, SLAIN2, SLBP, SLC12A9, SLC4A2, SLX4, SMAD3, SMC4, SNAI1, SNAPIN, SNTA1, SNTB2, SNW1, SOBP, SORBS1, SOS1, SOX15, SOX18, SOX3,
SPECC1, SPECC1L, SPEG, SPEN, SPNS2, SPOP, SPPL2B, SPTBN1, SQSTM1, SRA1, SRCAP, SRCIN1, SRP72, SRRM1, SRRM2, SRSF1, SRSF2, STAC2, STAP2, STK32C, SUDS3, SUPT7L, SYDE1, SYN1, SYN3,
SYNPO, SYNPO2, SYNPO2L, SZT2, TACC2, TADA2B, TAF3, TAF4, TANC1, TANC2, TBC1D10B, TBC1D4, TBKBP1, TBX2, TCF3, TEDC2, TEP1, TFPT, TGFB1I1, TGIF1, TH, TIGD5, TJP1, TMC8, TMEM131,
TMEM209, TMEM94, TMIGD2, TNIP1, TNK2, TNRC18, TNRC6A, TNRC6B, TNS1, TNS2, TNS3, TNS4, TP53BP2, TPPP, TPRN, TRA2A, TRAFD1, TRIM2, TRIM24, TRIM3, TRIP10, TRMT44, TROAP, TSC1, TSC2,
TSC22D4, TSSC4, TTC31, TTN, TUFT1, TXLNA, TXNRD3, UBA6, UBAP2L, UBR5, ULK1, UNG, USP15, USP20, USP36, USP43, VCPIP1, VIRMA, VSIR, WASF2, WDFY4, WDR4, WEE1, WIPF1, WIZ,
XIRP2, XPO6, XRCC1, YIPF1, YRDC, ZC3H13, ZC3H18, ZDHHC8, ZFP36, ZFP36L2, ZFPL1, ZFPM1, ZMYM2, ZMYM3, ZMYND8, ZNF219, ZNF276, ZNF318, ZNF444, ZNF513, ZNF532, ZNF579, ZNF592, ZNF598, ZNF646,
ZNF687, ZNF768, ZNF777, ZYX

Kinase: CDK7 (cyclin dependent kinase 7)
